Organism: Homo sapiens
Source: DSigDB
Evidence: PubChem bioassay activity

Targets (3):
- AHR (aryl hydrocarbon receptor): AhR Potency (uM) 9.68854 uM
- CYP19A1 (cytochrome P450 family 19 subfamily A member 1)
- ESR1 (estrogen receptor 1): Potency 43.2771 uM

Compound: 1-HYDROXYPYRENE
